Organism: Homo sapiens
Source: Human Protein Atlas

Genes (516):
- CCDC60 (coiled-coil domain containing 60): (cell type enhanced, 138.9 nCPM)
- MASP1: (cell type enhanced, 25.6 nCPM)
- RHEBL1: (cell type enhanced, 16.8 nCPM)
- PRR7: (cell type enhanced, 45.7 nCPM)
- CDS1: (cell type enhanced, 287.5 nCPM)
- DRC12: (group enriched, 242.6 nCPM)
- TSPAN11: (cell type enhanced, 19.3 nCPM)
- FANK1: (cell type enhanced, 369.8 nCPM)
- RSPH4A: (group enriched, 93.2 nCPM)
- DNAI1: (cell type enhanced, 251.0 nCPM)
- SERPINI2: (cell type enhanced, 94.0 nCPM)
- CXCL11 (C-X-C motif chemokine ligand 11): (cell type enhanced, 33.6 nCPM)
- IFT27: (cell type enhanced, 316.5 nCPM)
- NUAK2: (cell type enhanced, 102.0 nCPM)
- C20orf96: (cell type enhanced, 122.6 nCPM)
- CDH16: (cell type enhanced, 45.7 nCPM)
- EFHB (EF-hand domain family member B): (cell type enhanced, 176.3 nCPM)
- TP73: (cell type enhanced, 54.1 nCPM)
- C11orf97: (group enriched, 322.3 nCPM)
- RIBC1: (cell type enhanced, 66.7 nCPM)
- DNAI7 (dynein axonemal intermediate chain 7): (cell type enhanced, 201.5 nCPM)
- C10orf67 (chromosome 10 open reading frame 67): (cell type enhanced, 92.8 nCPM)
- MORN2: (cell type enhanced, 665.2 nCPM)
- DRC1 (dynein regulatory complex subunit 1): (cell type enhanced, 165.8 nCPM)
- MORN1: (cell type enhanced, 65.5 nCPM)
- RSPO4: (cell type enhanced, 11.3 nCPM)
- EPDR1: (cell type enhanced, 63.8 nCPM)
- RABL2A: (cell type enhanced, 91.5 nCPM)
- PIH1D2: (cell type enhanced, 85.2 nCPM)
- CCDC17: (group enriched, 128.8 nCPM)
- LYPD1: (cell type enhanced, 47.4 nCPM)
- CFAP276 (cilia and flagella associated protein 276): (cell type enhanced, 1878.2 nCPM)
- CABCOCO1: (cell type enhanced, 299.2 nCPM)
- CENPS: (cell type enhanced, 9.7 nCPM)
- CFAP99: (cell type enhanced, 25.2 nCPM)
- MRLN: (cell type enhanced, 94.4 nCPM)
- DNAAF1: (cell type enhanced, 312.7 nCPM)
- SLC30A1: (cell type enhanced, 98.2 nCPM)
- DYNLRB2: (group enriched, 768.5 nCPM)
- CABP7: (cell type enhanced, 18.5 nCPM)
- CCDC40: (cell type enhanced, 153.2 nCPM)
- CFAP70: (cell type enhanced, 248.0 nCPM)
- KIF6: (cell type enhanced, 81.8 nCPM)
- CD19: (cell type enhanced, 10.1 nCPM)
- TEKT4: (group enriched, 57.1 nCPM)
- RNASEK-C17orf49: (cell type enhanced, 4.6 nCPM)
- CHD9NB: (cell type enhanced, 187.2 nCPM)
- RTP4: (cell type enhanced, 64.2 nCPM)
- ZNF20: (cell type enhanced, 26.4 nCPM)
- UBXN11: (cell type enhanced, 157.4 nCPM)
- LRRIQ1: (cell type enhanced, 858.7 nCPM)
- UBXN10: (group enriched, 70.1 nCPM)
- AMIGO2: (cell type enhanced, 59.2 nCPM)
- HMGN5: (cell type enhanced, 167.5 nCPM)
- CFAP97D2 (CFAP97 domain containing 2): (cell type enhanced, 37.4 nCPM)
- GRIN3B: (cell type enhanced, 35.7 nCPM)
- EFCAB10: (cell type enhanced, 100.3 nCPM)
- ZBP1: (cell type enhanced, 13.9 nCPM)
- CFAP210: (group enriched, 433.1 nCPM)
- LRRC74B: (cell type enhanced, 49.5 nCPM)
- EFNB3: (cell type enhanced, 17.2 nCPM)
- TDRD9: (cell type enhanced, 97.4 nCPM)
- CDKL2: (cell type enhanced, 61.7 nCPM)
- STOML3: (group enriched, 110.0 nCPM)
- IL5RA: (cell type enhanced, 44.9 nCPM)
- ZNF286A: (cell type enhanced, 2.1 nCPM)
- TPPP3: (cell type enhanced, 2221.5 nCPM)
- MT1X: (cell type enhanced, 1270.4 nCPM)
- BAIAP3: (cell type enhanced, 94.0 nCPM)
- MS4A8: (group enriched, 452.0 nCPM)
- MCAT: (cell type enhanced, 55.0 nCPM)
- RSPH9: (cell type enhanced, 105.3 nCPM)
- TOGARAM2: (cell type enhanced, 102.4 nCPM)
- LRRC9: (cell type enhanced, 195.6 nCPM)
- SLC47A2: (cell type enhanced, 142.3 nCPM)
- RLN1: (cell type enhanced, 2.5 nCPM)
- FAM174A: (cell type enhanced, 401.7 nCPM)
- ZNF599: (cell type enhanced, 33.6 nCPM)
- GLB1L2: (cell type enhanced, 25.2 nCPM)
- ENKUR: (cell type enhanced, 183.8 nCPM)
- LRGUK: (cell type enhanced, 205.2 nCPM)
- KIAA0040: (cell type enhanced, 140.2 nCPM)
- CFAP144: (cell type enhanced, 1049.3 nCPM)
- GASK1A: (cell type enhanced, 16.8 nCPM)
- CD164L2: (cell type enhanced, 112.1 nCPM)
- GAL3ST3: (cell type enhanced, 3.8 nCPM)
- SAMD15: (cell type enhanced, 31.5 nCPM)
- FAM216B: (cell type enhanced, 167.0 nCPM)
- RLN2: (cell type enhanced, 16.8 nCPM)
- CDHR3: (cell type enhanced, 337.0 nCPM)
- CCDC8 (coiled-coil domain containing 8 subunit of 3M complex): (cell type enhanced, 39.0 nCPM)
- GMNC: (cell type enhanced, 24.8 nCPM)
- DCDC2: (cell type enhanced, 781.1 nCPM)
- C7orf78: (cell type enhanced, 113.7 nCPM)
- OOSP3: (cell type enhanced, 38.6 nCPM)
- TSNAXIP1 (translin associated factor X interacting protein 1): (cell type enhanced, 41.1 nCPM)
- IFNLR1: (cell type enhanced, 91.5 nCPM)
- LRRC56: (cell type enhanced, 17.2 nCPM)
- HAGHL: (cell type enhanced, 114.6 nCPM)
- JHY: (cell type enhanced, 86.9 nCPM)
- LYPLA2: (cell type enhanced, 100.3 nCPM)
- GABARAP: (cell type enhanced, 207.3 nCPM)
- CPT1B: (cell type enhanced, 5.5 nCPM)
- EFCAB12: (cell type enhanced, 35.3 nCPM)
- HOXB9: (group enriched, 3.8 nCPM)
- MAP3K19: (cell type enhanced, 156.1 nCPM)
- TMEM121: (cell type enhanced, 23.1 nCPM)
- GALNS: (cell type enhanced, 95.7 nCPM)
- SLC6A2: (cell type enhanced, 7.1 nCPM)
- CFAP141: (group enriched, 180.9 nCPM)
- CSPP1: (cell type enhanced, 515.0 nCPM)
- PROB1: (cell type enhanced, 6.7 nCPM)
- CEP126: (cell type enhanced, 385.7 nCPM)
- CCDC81: (cell type enhanced, 42.4 nCPM)
- MT1F (metallothionein 1F): (cell type enhanced, 690.0 nCPM)
- HSPBP1 (HSPA (Hsp70) binding protein 1): (cell type enhanced, 136.8 nCPM)
- ODAD2: (cell type enhanced, 182.2 nCPM)
- CCDC181: (cell type enhanced, 121.3 nCPM)
- HSD17B7: (cell type enhanced, 104.9 nCPM)
- RPGR: (cell type enhanced, 295.1 nCPM)
- CFAP95: (cell type enhanced, 251.0 nCPM)
- UNC119B: (cell type enhanced, 65.9 nCPM)
- CIART: (cell type enhanced, 31.1 nCPM)
- NPHP1: (cell type enhanced, 144.0 nCPM)
- CCDC34 (coiled-coil domain containing 34): (cell type enhanced, 168.7 nCPM)
- HSBP1: (cell type enhanced, 381.1 nCPM)
- WDR93: (cell type enhanced, 63.0 nCPM)
- CIMIP5 (ciliary microtubule inner protein 5): (cell type enhanced, 56.7 nCPM)
- TUNAR: (cell type enhanced, 8.8 nCPM)
- NEK5: (cell type enhanced, 164.5 nCPM)
- DYNLT4: (group enriched, 390.7 nCPM)
- SPX: (cell type enhanced, 33.6 nCPM)
- CIMAP1B: (group enriched, 828.9 nCPM)
- SNTN: (group enriched, 646.8 nCPM)
- OSCP1: (cell type enhanced, 195.6 nCPM)
- GABRG1: (cell type enhanced, 37.8 nCPM)
- CIMIP2C: (cell type enhanced, 38.2 nCPM)
- CXCL10: (cell type enhanced, 177.1 nCPM)
- GJB7: (cell type enhanced, 29.8 nCPM)
- MICOS10: (cell type enhanced, 264.4 nCPM)
- KIF27: (cell type enhanced, 266.1 nCPM)
- C1QTNF8: (cell type enhanced, 10.5 nCPM)
- SPAG17: (cell type enhanced, 675.3 nCPM)
- KIAA2012: (cell type enhanced, 171.2 nCPM)
- RRAD: (cell type enhanced, 391.2 nCPM)
- SPMAP2L: (cell type enhanced, 10.1 nCPM)
- AK1: (cell type enhanced, 1136.1 nCPM)
- CFAP300: (group enriched, 147.3 nCPM)
- IFT46: (cell type enhanced, 122.6 nCPM)
- CLDN1: (cell type enhanced, 443.2 nCPM)
- ZMYND12: (cell type enhanced, 39.0 nCPM)
- LARP6: (cell type enhanced, 141.4 nCPM)
- PRRT1B: (cell type enhanced, 5.0 nCPM)
- DNALI1: (cell type enhanced, 363.9 nCPM)
- EMX2: (cell type enhanced, 179.6 nCPM)
- ARL3: (cell type enhanced, 280.4 nCPM)
- MDH1B: (cell type enhanced, 60.0 nCPM)
- METRN: (cell type enhanced, 310.6 nCPM)
- FAM81B: (cell type enhanced, 382.8 nCPM)
- ENKD1: (cell type enhanced, 49.9 nCPM)
- SRD5A2: (cell type enhanced, 30.6 nCPM)
- SPEF1: (group enriched, 213.6 nCPM)
- TCTN1: (cell type enhanced, 191.8 nCPM)
- CFAP96: (group enriched, 526.3 nCPM)
- ENSG00000286022: (cell type enhanced, 10.1 nCPM)
- IFT57: (cell type enhanced, 472.6 nCPM)
- ANKRD66: (group enriched, 137.7 nCPM)
- BTC: (cell type enhanced, 46.2 nCPM)
- CLCF1 (cardiotrophin like cytokine factor 1): (cell type enhanced, 54.1 nCPM)
- DNAL1: (cell type enhanced, 138.1 nCPM)
- CFAP299: (cell type enhanced, 1020.3 nCPM)
- MORN5: (group enriched, 373.1 nCPM)
- PCP4: (cell type enhanced, 647.6 nCPM)
- CFAP107: (cell type enhanced, 53.7 nCPM)
- PLAAT4: (cell type enhanced, 297.6 nCPM)
- DYNLT2B: (group enriched, 360.9 nCPM)
- RIBC2: (cell type enhanced, 89.8 nCPM)
- RNF183: (cell type enhanced, 40.3 nCPM)
- ACBD7: (cell type enhanced, 10.5 nCPM)
- CAPSL: (cell type enhanced, 536.4 nCPM)
- ANXA13: (cell type enhanced, 164.5 nCPM)
- COPRS: (cell type enhanced, 330.7 nCPM)
- SPAG1: (cell type enhanced, 452.4 nCPM)
- OR9Q1: (cell type enhanced, 6.3 nCPM)
- FHL2: (cell type enhanced, 632.9 nCPM)
- PPP1R42: (cell type enhanced, 162.0 nCPM)
- TRIP13: (cell type enhanced, 44.9 nCPM)
- ACYP1: (cell type enhanced, 138.1 nCPM)
- DNAH9: (cell type enhanced, 595.6 nCPM)
- CCL2: (cell type enhanced, 1814.0 nCPM)
- NUP62CL (nucleoporin 62 C-terminal like): (cell type enhanced, 48.3 nCPM)
- RIIAD1: (cell type enhanced, 230.0 nCPM)
- TP53AIP1: (cell type enhanced, 114.2 nCPM)
- FRMPD2: (cell type enhanced, 170.4 nCPM)
- ZNF214: (cell type enhanced, 22.2 nCPM)
- AGR3: (cell type enhanced, 584.6 nCPM)
- EN2 (engrailed homeobox 2): (cell type enhanced, 10.1 nCPM)
- CFAP90: (group enriched, 515.0 nCPM)
- REM2 (RRAD and GEM like GTPase 2): (cell type enhanced, 8.8 nCPM)
- OCEL1 (occludin/ELL domain containing 1): (cell type enhanced, 78.5 nCPM)
- KCNH3: (cell type enhanced, 28.5 nCPM)
- EFHC2: (cell type enhanced, 146.5 nCPM)
- DNAH11: (group enriched, 797.9 nCPM)
- MNS1: (cell type enhanced, 491.5 nCPM)
- DRC7 (dynein regulatory complex subunit 7): (group enriched, 53.3 nCPM)
- GRAMD2A: (cell type enhanced, 53.3 nCPM)
- KIF17: (cell type enhanced, 26.4 nCPM)
- FAM227A: (cell type enhanced, 88.6 nCPM)
- LRRC36: (cell type enhanced, 57.9 nCPM)
- CCDC78: (group enriched, 338.3 nCPM)
- MMP7: (cell type enhanced, 287.9 nCPM)
- F5: (cell type enhanced, 103.7 nCPM)
- FAM86B1: (cell type enhanced, 2.9 nCPM)
- MRPL53: (cell type enhanced, 19.3 nCPM)
- CFAP73: (group enriched, 369.8 nCPM)
- CIBAR2: (cell type enhanced, 147.3 nCPM)
- TUBA4B: (cell type enhanced, 225.8 nCPM)
- KRT80: (cell type enhanced, 52.0 nCPM)
- IFIT1: (cell type enhanced, 64.2 nCPM)
- NUDC: (cell type enhanced, 518.3 nCPM)
- MEIG1: (cell type enhanced, 19.3 nCPM)
- DTHD1 (death domain containing 1): (cell type enhanced, 279.5 nCPM)
- SLFN13: (cell type enhanced, 59.6 nCPM)
- SSBP4: (cell type enhanced, 178.4 nCPM)
- C10orf95: (cell type enhanced, 53.7 nCPM)
- LRRC10B: (cell type enhanced, 49.5 nCPM)
- DYNLT5 (dynein light chain Tctex-type family member 5): (cell type enhanced, 219.5 nCPM)
- MT1A: (group enriched, 257.3 nCPM)
- CFAP221: (cell type enhanced, 332.8 nCPM)
- IFIT2: (cell type enhanced, 62.5 nCPM)
- MT1E: (cell type enhanced, 2800.3 nCPM)
- HSD17B8: (cell type enhanced, 53.7 nCPM)
- CENPM: (cell type enhanced, 157.4 nCPM)
- FBXW9: (cell type enhanced, 59.6 nCPM)
- EPHA7: (cell type enhanced, 86.5 nCPM)
- DPCD: (cell type enhanced, 254.8 nCPM)
- C7orf57: (cell type enhanced, 107.9 nCPM)
- CRYZ: (cell type enhanced, 131.4 nCPM)
- RABL2B: (cell type enhanced, 124.7 nCPM)
- CCDC74B (coiled-coil domain containing 74B): (cell type enhanced, 114.2 nCPM)
- ANKRD18A: (cell type enhanced, 109.5 nCPM)
- SULT1C4: (cell type enhanced, 81.4 nCPM)
- NSMF: (cell type enhanced, 76.4 nCPM)
- CFAP298: (cell type enhanced, 128.0 nCPM)
- CES4A: (cell type enhanced, 184.3 nCPM)
- PIERCE1 (piercer of microtubule wall 1): (group enriched, 810.5 nCPM)
- THY1: (cell type enhanced, 208.6 nCPM)
- GLB1L: (cell type enhanced, 34.8 nCPM)
- ZFP92: (cell type enhanced, 5.9 nCPM)
- CLXN: (group enriched, 347.5 nCPM)
- CTXN1: (cell type enhanced, 115.0 nCPM)
- DNAAF10: (cell type enhanced, 45.7 nCPM)
- SERPINA6: (cell type enhanced, 12.6 nCPM)
- WDR38: (group enriched, 162.8 nCPM)
- DLEC1: (group enriched, 67.2 nCPM)
- SCGB2A1: (cell type enhanced, 1198.7 nCPM)
- SPAG8: (group enriched, 133.0 nCPM)
- PCDHB1: (cell type enhanced, 3.8 nCPM)
- SPEF2: (cell type enhanced, 268.6 nCPM)
- B9D1: (cell type enhanced, 177.1 nCPM)
- DNAAF11: (cell type enhanced, 207.8 nCPM)
- WNT16: (cell type enhanced, 24.3 nCPM)
- CCDC170: (group enriched, 570.0 nCPM)
- CFAP43: (group enriched, 648.4 nCPM)
- PCSK1N: (cell type enhanced, 1180.6 nCPM)
- CFAP45: (cell type enhanced, 180.9 nCPM)
- CRISPLD1: (cell type enhanced, 146.9 nCPM)
- ANO1: (cell type enhanced, 101.6 nCPM)
- SIX4: (cell type enhanced, 34.4 nCPM)
- CFAP77: (cell type enhanced, 155.7 nCPM)
- CRYAB: (cell type enhanced, 2186.2 nCPM)
- MOK: (cell type enhanced, 255.2 nCPM)
- C6: (cell type enhanced, 128.0 nCPM)
- LAMA1: (cell type enhanced, 133.0 nCPM)
- DYNLT1: (cell type enhanced, 627.9 nCPM)
- ADGB: (cell type enhanced, 260.2 nCPM)
- EIF4EBP3: (cell type enhanced, 21.0 nCPM)
- MEPCE: (cell type enhanced, 10.9 nCPM)
- DNAI3 (dynein axonemal intermediate chain 3): (cell type enhanced, 219.1 nCPM)
- ZMYND10: (cell type enhanced, 465.0 nCPM)
- ZDHHC1: (cell type enhanced, 87.3 nCPM)
- CIMAP3: (cell type enhanced, 681.6 nCPM)
- PNPLA3: (cell type enhanced, 53.3 nCPM)
- C16orf46 (chromosome 16 open reading frame 46): (cell type enhanced, 2.1 nCPM)
- LRRC46: (cell type enhanced, 183.8 nCPM)
- RASSF10: (cell type enhanced, 10.9 nCPM)
- CCL7 (C-C motif chemokine ligand 7): (group enriched, 8.8 nCPM)
- GCLM: (cell type enhanced, 453.7 nCPM)
- NICOL1 (NELL2 interacting cell ontogeny regulator 1): (cell type enhanced, 599.8 nCPM)
- CFAP57: (cell type enhanced, 86.9 nCPM)
- DNAAF8: (cell type enhanced, 38.6 nCPM)
- NNAT: (cell type enhanced, 294.2 nCPM)
- ODAD4: (cell type enhanced, 109.1 nCPM)
- WDR49: (cell type enhanced, 226.6 nCPM)
- B9D2: (cell type enhanced, 52.5 nCPM)
- IGFBP7 (insulin like growth factor binding protein 7): (cell type enhanced, 2678.6 nCPM)
- ANKDD1B: (cell type enhanced, 103.2 nCPM)
- LRRC34: (cell type enhanced, 72.2 nCPM)
- NME5: (cell type enhanced, 259.8 nCPM)
- CDHR4: (group enriched, 197.3 nCPM)
- WDR86: (cell type enhanced, 42.8 nCPM)
- CATIP: (group enriched, 78.1 nCPM)
- MOSPD1: (cell type enhanced, 85.2 nCPM)
- MT1B: (cell type enhanced, 2.9 nCPM)
- PITPNM1: (cell type enhanced, 50.4 nCPM)
- KIF9: (cell type enhanced, 753.0 nCPM)
- CERKL (CERK like autophagy regulator): (cell type enhanced, 73.4 nCPM)
- PLEKHG7: (cell type enhanced, 44.5 nCPM)
- GAS2L2: (group enriched, 21.0 nCPM)
- DNPH1 (2'-deoxynucleoside 5'-phosphate N-hydrolase 1): (cell type enhanced, 410.5 nCPM)
- CCDC157: (cell type enhanced, 68.4 nCPM)
- NR0B1: (cell type enhanced, 12.2 nCPM)
- LMNTD1: (cell type enhanced, 319.0 nCPM)
- CETN2: (group enriched, 1013.6 nCPM)
- ANKRD54 (ankyrin repeat domain 54): (cell type enhanced, 95.7 nCPM)
- CIMIP1: (cell type enhanced, 1097.9 nCPM)
- SPAG6: (cell type enhanced, 304.3 nCPM)
- CFAP54: (cell type enhanced, 438.2 nCPM)
- DENND6B: (cell type enhanced, 96.1 nCPM)
- DRC9: (cell type enhanced, 327.8 nCPM)
- HOXD1: (cell type enhanced, 44.5 nCPM)
- TMEM17 (transmembrane protein 17): (cell type enhanced, 23.9 nCPM)
- TMEM67: (cell type enhanced, 144.8 nCPM)
- PIERCE2: (cell type enhanced, 83.1 nCPM)
- LDLRAD1: (cell type enhanced, 93.2 nCPM)
- HSPE1: (cell type enhanced, 850.7 nCPM)
- FAM131C: (cell type enhanced, 12.2 nCPM)
- IK: (cell type enhanced, 448.7 nCPM)
- DCDC1: (cell type enhanced, 377.7 nCPM)
- CCN2: (cell type enhanced, 383.6 nCPM)
- HRK: (cell type enhanced, 44.9 nCPM)
- KLHDC7A: (cell type enhanced, 6.7 nCPM)
- CFAP52: (cell type enhanced, 250.1 nCPM)
- HOXD8: (cell type enhanced, 55.8 nCPM)
- METTL27: (cell type enhanced, 102.0 nCPM)
- PLAAT2: (cell type enhanced, 90.7 nCPM)
- CD70: (cell type enhanced, 17.6 nCPM)
- HOATZ: (group enriched, 431.9 nCPM)
- FLACC1: (cell type enhanced, 87.3 nCPM)
- CLDN9: (cell type enhanced, 15.5 nCPM)
- CALML4: (cell type enhanced, 15.1 nCPM)
- CAPS: (group enriched, 3324.5 nCPM)
- RHPN1: (cell type enhanced, 39.5 nCPM)
- IFT56: (cell type enhanced, 113.3 nCPM)
- NAT14: (cell type enhanced, 68.8 nCPM)
- CCDC160: (cell type enhanced, 40.7 nCPM)
- SIAH3: (cell type enhanced, 21.8 nCPM)
- IHH: (cell type enhanced, 30.6 nCPM)
- PLA1A: (cell type enhanced, 29.4 nCPM)
- C22orf15 (chromosome 22 open reading frame 15): (cell type enhanced, 30.2 nCPM)
- HOXA7: (cell type enhanced, 23.5 nCPM)
- ESYT1: (cell type enhanced, 82.7 nCPM)
- DNAAF6: (cell type enhanced, 40.3 nCPM)
- HOXC4: (cell type enhanced, 20.1 nCPM)
- COL5A1: (cell type enhanced, 85.2 nCPM)
- RSPH14: (cell type enhanced, 48.7 nCPM)
- ODF2L: (cell type enhanced, 324.9 nCPM)
- LRRC43: (cell type enhanced, 51.6 nCPM)
- CFAP263: (group enriched, 127.6 nCPM)
- HOXB6 (homeobox B6): (cell type enhanced, 2.5 nCPM)
- COX6A1: (cell type enhanced, 145.2 nCPM)
- PSENEN: (cell type enhanced, 285.0 nCPM)
- CCDC146: (cell type enhanced, 952.7 nCPM)
- SPATA17: (group enriched, 316.5 nCPM)
- MACC1: (cell type enhanced, 428.1 nCPM)
- ENSG00000285585: (cell type enhanced, 18.0 nCPM)
- RGN: (cell type enhanced, 87.3 nCPM)
- CHRNA4: (cell type enhanced, 12.2 nCPM)
- CFAP157: (group enriched, 604.4 nCPM)
- LDLRAD2: (cell type enhanced, 18.5 nCPM)
- LOC102723971 (lipocalin 1-like): (cell type enhanced, 1.3 nCPM)
- DCAF12L1: (cell type enhanced, 10.9 nCPM)
- LRRC23: (cell type enhanced, 222.4 nCPM)
- MT2A: (cell type enhanced, 5989.2 nCPM)
- MAGIX: (cell type enhanced, 42.4 nCPM)
- TMEM232: (cell type enhanced, 590.5 nCPM)
- NDUFV2: (cell type enhanced, 122.1 nCPM)
- CCDC74A (coiled-coil domain containing 74A): (cell type enhanced, 203.1 nCPM)
- CATSPERD: (cell type enhanced, 174.2 nCPM)
- FBXL2: (cell type enhanced, 282.5 nCPM)
- RSAD2: (cell type enhanced, 51.6 nCPM)
- BBOF1: (cell type enhanced, 324.0 nCPM)
- APOBEC4: (cell type enhanced, 31.1 nCPM)
- DNAH3: (cell type enhanced, 121.7 nCPM)
- HYDIN (HYDIN axonemal central pair apparatus protein): (group enriched, 529.2 nCPM)
- PCDH10: (cell type enhanced, 42.8 nCPM)
- HOXB8: (group enriched, 2.9 nCPM)
- CCBE1: (cell type enhanced, 154.0 nCPM)
- NAT8: (cell type enhanced, 13.9 nCPM)
- DNAH5: (cell type enhanced, 436.5 nCPM)
- GBP3: (cell type enhanced, 67.6 nCPM)
- DNAI2: (group enriched, 187.2 nCPM)
- TTLL9: (cell type enhanced, 55.0 nCPM)
- DNAI4: (cell type enhanced, 375.6 nCPM)
- ADGRG2: (cell type enhanced, 400.4 nCPM)
- C2orf15: (cell type enhanced, 2.1 nCPM)
- BEST4: (cell type enhanced, 88.6 nCPM)
- LZTFL1: (cell type enhanced, 97.8 nCPM)
- DNAJA4: (cell type enhanced, 415.5 nCPM)
- ZNF165 (zinc finger protein 165): (cell type enhanced, 340.0 nCPM)
- HGFAC: (cell type enhanced, 30.2 nCPM)
- SDC4: (cell type enhanced, 541.4 nCPM)
- SERTM1: (cell type enhanced, 24.8 nCPM)
- CFAP69: (cell type enhanced, 288.3 nCPM)
- SMC2: (cell type enhanced, 128.4 nCPM)
- BHLHE41: (cell type enhanced, 156.6 nCPM)
- TNFRSF12A: (cell type enhanced, 449.5 nCPM)
- ARMC3: (group enriched, 605.6 nCPM)
- HOXC8: (cell type enhanced, 1.3 nCPM)
- MT1M: (cell type enhanced, 607.3 nCPM)
- TTC29: (group enriched, 420.5 nCPM)
- SCN4B: (cell type enhanced, 10.1 nCPM)
- APOBEC3B: (cell type enhanced, 3.8 nCPM)
- CFAP61: (cell type enhanced, 149.4 nCPM)
- RAB36: (cell type enhanced, 46.2 nCPM)
- STMND1 (stathmin domain containing 1): (cell type enhanced, 98.6 nCPM)
- KCNRG (potassium channel regulator): (cell type enhanced, 30.6 nCPM)
- TRIM55: (cell type enhanced, 429.8 nCPM)
- CFAP126: (group enriched, 477.2 nCPM)
- MRPL23: (cell type enhanced, 159.9 nCPM)
- ENSG00000267261: (cell type enhanced, 12.6 nCPM)
- CLDN16: (cell type enhanced, 66.7 nCPM)
- DHPS: (cell type enhanced, 19.7 nCPM)
- ZBBX: (group enriched, 322.8 nCPM)
- NEK11: (cell type enhanced, 332.4 nCPM)
- ZSCAN1: (cell type enhanced, 48.3 nCPM)
- DNAH7: (cell type enhanced, 576.7 nCPM)
- HRH1: (cell type enhanced, 169.1 nCPM)
- CFAP46: (cell type enhanced, 261.9 nCPM)
- HOXB7: (cell type enhanced, 82.7 nCPM)
- PDK4: (cell type enhanced, 1133.6 nCPM)
- CRIP1: (cell type enhanced, 2456.1 nCPM)
- FOLR1: (cell type enhanced, 222.4 nCPM)
- WDR54: (cell type enhanced, 262.7 nCPM)
- CCDC13: (cell type enhanced, 13.4 nCPM)
- IFT22: (cell type enhanced, 293.0 nCPM)
- TEKT2 (tektin 2): (cell type enhanced, 90.2 nCPM)
- IFTAP: (cell type enhanced, 160.7 nCPM)
- C6orf118: (cell type enhanced, 237.1 nCPM)
- CCDC33: (cell type enhanced, 13.9 nCPM)
- TMEM190: (cell type enhanced, 511.2 nCPM)
- DRC3: (cell type enhanced, 238.8 nCPM)
- DPY30: (cell type enhanced, 397.0 nCPM)
- CFAP251: (group enriched, 169.1 nCPM)
- DCDC2B (doublecortin domain containing 2B): (group enriched, 85.2 nCPM)
- DYDC2: (cell type enhanced, 183.8 nCPM)
- DNAH2: (cell type enhanced, 44.1 nCPM)
- CCDC198: (cell type enhanced, 363.0 nCPM)
- CFAP47: (cell type enhanced, 322.3 nCPM)
- GADD45A: (cell type enhanced, 794.5 nCPM)
- EFHC1 (EF-hand domain containing 1): (cell type enhanced, 481.4 nCPM)
- C4orf54: (cell type enhanced, 12.6 nCPM)
- CFAP74: (cell type enhanced, 59.6 nCPM)
- CFAP119: (cell type enhanced, 78.5 nCPM)
- RPRML: (group enriched, 36.1 nCPM)
- UTS2R: (cell type enhanced, 2.9 nCPM)
- HSD11B1L: (cell type enhanced, 24.8 nCPM)
- FBXO15: (cell type enhanced, 81.8 nCPM)
- CFAP65: (cell type enhanced, 88.6 nCPM)
- CFAP53: (group enriched, 409.2 nCPM)
- GSTA3: (cell type enhanced, 170.8 nCPM)
- TEKT1: (cell type enhanced, 476.8 nCPM)
- C19orf81: (cell type enhanced, 35.3 nCPM)
- DNAH6 (dynein axonemal heavy chain 6): (cell type enhanced, 371.4 nCPM)
- AK7: (cell type enhanced, 129.3 nCPM)
- NANOS1: (cell type enhanced, 12.6 nCPM)
- ODAD3: (cell type enhanced, 40.7 nCPM)
- NGB: (cell type enhanced, 6.3 nCPM)
- VWA2: (cell type enhanced, 96.5 nCPM)
- FHAD1: (cell type enhanced, 417.2 nCPM)
- CIMIP2B: (cell type enhanced, 285.4 nCPM)
- CROCC2: (cell type enhanced, 116.7 nCPM)
- DNAH12: (cell type enhanced, 350.9 nCPM)
- HOXB2: (cell type enhanced, 83.1 nCPM)
- P2RX2: (cell type enhanced, 5.5 nCPM)
- CHAC1: (cell type enhanced, 17.6 nCPM)
- CFAP58: (cell type enhanced, 60.9 nCPM)
- IFIT3: (cell type enhanced, 114.2 nCPM)
- C21orf58 (chromosome 21 open reading frame 58): (cell type enhanced, 139.8 nCPM)
- GBP1: (cell type enhanced, 290.0 nCPM)
- FOXJ1: (cell type enhanced, 287.9 nCPM)
- STOX1 (storkhead box 1): (cell type enhanced, 114.2 nCPM)
- DAW1: (group enriched, 135.1 nCPM)
- ISG15: (cell type enhanced, 236.3 nCPM)
- DNAJB13: (cell type enhanced, 141.0 nCPM)
- GIPR: (cell type enhanced, 34.0 nCPM)
- TEX9: (cell type enhanced, 197.7 nCPM)
- ERICH3: (cell type enhanced, 296.7 nCPM)
- SOX30: (cell type enhanced, 28.5 nCPM)
- PRDX5: (cell type enhanced, 2461.6 nCPM)
- CCDC180 (coiled-coil domain containing 180): (cell type enhanced, 5.9 nCPM)
- SELENOH: (cell type enhanced, 124.7 nCPM)
- PRR29: (group enriched, 120.5 nCPM)
- PPIL6 (peptidylprolyl isomerase like 6): (group enriched, 394.1 nCPM)
- FAM181B: (cell type enhanced, 31.5 nCPM)
- ING2: (cell type enhanced, 162.4 nCPM)
- SLC17A8 (solute carrier family 17 member 8): (cell type enhanced, 7.1 nCPM)
- C1orf87: (group enriched, 95.3 nCPM)
- HOXA2: (cell type enhanced, 5.9 nCPM)
- KIF19: (cell type enhanced, 45.7 nCPM)
- RSPH1: (group enriched, 813.4 nCPM)
- SPMIP6: (cell type enhanced, 1288.1 nCPM)
- ANKRD18B: (cell type enhanced, 81.8 nCPM)
- ODAD1: (cell type enhanced, 45.3 nCPM)
- RSPH10B2: (cell type enhanced, 9.2 nCPM)
- ARK2C: (cell type enhanced, 73.0 nCPM)
- TMEM107: (cell type enhanced, 119.6 nCPM)
- ARHGAP39: (cell type enhanced, 74.7 nCPM)
- JMJD7-PLA2G4B: (cell type enhanced, 1.7 nCPM)
- KRTAP5-10 (keratin associated protein 5-10): (cell type enhanced, 2.5 nCPM)
- C11orf16: (cell type enhanced, 60.4 nCPM)
- NXNL2: (cell type enhanced, 44.9 nCPM)
- KCNE1: (cell type enhanced, 120.0 nCPM)
- DRC10: (cell type enhanced, 102.8 nCPM)
- BAG3: (cell type enhanced, 329.9 nCPM)
- NDUFA13: (cell type enhanced, 254.8 nCPM)

Gene class: Elevated expression in Epididymal efferent duct ciliated cells (cell type)
